Organism: Xenopus tropicalis
Source: Alliance of Genome Resources disease annotations
Evidence codes: IEA electronic annotation

Associated genes (2):
- lbr (lamin B receptor): implicated via orthology, IEA based on LBR (Hsa)
- tm7sf2 (transmembrane 7 superfamily member 2): implicated via orthology, IEA based on LBR (Hsa)

Disease: Greenberg dysplasia
An inherited metabolic disorder characterized by a defect in cholesterol biosynthesis resulting in fetal hydrops, severe shortening of all long bones with a moth-eaten radiographic appearance, platyspondyly, disorganization of chondroosseous calcification, and ectopic ossification centers that has material basis in homozygous or compound heterozygous mutation in LBR on chromosome 1q42.12.
Identifier: DOID:0111588
Synonyms: autosomal recessive lethal chondrodystrophy with congenital hydrops; GRBGD; Greenberg Skeletal Dysplasia; HEM Dysplasia; HEM skeletal dysplasia; hydropic chondrodystrophy and prenatally lethal type
Parent terms: is a autosomal recessive disease; is a calcinosis; is a osteochondrodysplasia; is a inherited metabolic disorder; is a Hydrops Fetalis
